Wolman disease
Xenopus tropicalis, Alliance of Genome Resources disease annotations

A lysosomal acid lipase deficiency characterized by infantile onset of rapidly progressive accumulation of cholesteryl esters and triglycerides throughout the body, resulting in hepatosplenomegaly, severe malnutrition, jaundice, vomiting, diarrhea, steatorrhea. Death usually occurs within the first year of life.

Identifier: DOID:14497
Synonyms: acid cholesteryl ester hydrolase deficiency, Wolman type; acid esterase deficiency; acid lipase deficiency; acute infantile lysosomal acid lipase deficiency; complete cholesterol ester hydrolase deficiency; complete lysosomal acid lipase deficiency
Parent terms: is a lysosomal acid lipase deficiency; is a Infant, Newborn, Diseases
Evidence codes: IEA electronic annotation

Associated genes (1):
- lipa (lipase A, lysosomal acid, cholesterol esterase): implicated via orthology, IEA based on LIPA (Hsa), Lipa (Mmu)
